microRNA set: regulation of protein processing
Species: Homo sapiens
Database: miEAA, miRPathDB GO Biological process mature

microRNAs (4):
hsa-miR-203a-3p, hsa-miR-224-5p, hsa-miR-33a-5p, hsa-miR-33b-5p
